Organism: Danio rerio
Source: Alliance of Genome Resources disease annotations
Evidence codes: IEA electronic annotation

Associated genes (1):
- wdr4 (WD repeat domain 4): implicated via orthology, IEA based on WDR4 (Hsa)

Disease: Galloway-Mowat syndrome 6
A Galloway-Mowat syndrome that has material basis in homozygous or compound heterozygous mutation in the WDR4 gene on chromosome 21q22.
Identifier: DOID:0061289
Synonyms: GAMOS6
Parent terms: is a autosomal recessive disease; is a Galloway-Mowat syndrome
